GO term: atrioventricular valve development
Species: Sus scrofa
Database: Gene Ontology annotations
Description: The progression of the atrioventricular valve over time, from its formation to the mature structure.
Identifier: GO:0003171
Synonyms: AV valve development
Parent terms: is a heart valve development
Child terms with annotated genes: mitral valve development (8); tricuspid valve development (4); atrioventricular valve morphogenesis (12)
Aspect: biological process
Evidence codes: IEA electronic annotation

Genes annotated directly (2):
- APLNR (apelin receptor): involved in, IEA
- TBX20 (T-box transcription factor 20): involved in, IEA

Further genes annotated to more specific terms (13):
- ADAMTS19 (ADAM metallopeptidase with thrombospondin type 1 motif 19)
- DCHS1 (dachsous cadherin-related 1)
- GATA4 (GATA binding protein 4)
- GJA5 (gap junction protein alpha 5)
- HEY2 (hes related family bHLH transcription factor with YRPW motif 2)
- HEYL (hes related family bHLH transcription factor with YRPW motif like)
- NOTCH1 (notch receptor 1)
- SLIT3 (slit guidance ligand 3)
- SMAD4 (SMAD family member 4)
- SMAD6 (SMAD family member 6)
- SOX4 (SRY-box transcription factor 4)
- TWIST1 (twist family bHLH transcription factor 1)
- ZFPM1 (zinc finger protein, FOG family member 1)
